Organism: Drosophila melanogaster
Source: Gene Ontology annotations
Aspect: molecular function
Evidence codes: IBA biological aspect of ancestor; IDA direct assay; IEA electronic annotation; IMP mutant phenotype; ISS sequence or structural similarity; NAS non-traceable author statement; TAS traceable author statement

Genes annotated directly (9):
- HDAC1: enables, IDA PMID:11278256; NAS PMID:11691830; TAS PMID:12711221; IDA PMID:16137856; 7 more
- HDAC11: enables, NAS PMID:25578876; IEA; IBA
- HDAC3: enables, IDA PMID:16137856; IMP PMID:25578876; NAS PMID:25578876; IEA; 1 more
- HDAC4: enables, IDA PMID:16137856; IMP PMID:25578876; NAS PMID:25578876; IEA; 1 more
- HDAC6: enables, IDA PMID:16137856; IMP PMID:25578876; NAS PMID:25578876
- Sirt1 (Sirtuin 1): enables, IDA PMID:16137856; IMP PMID:25578876; IEA
- Sirt2 (Sirtuin 2): enables, IMP PMID:25578876
- Sirt4 (Sirtuin 4): enables, IMP PMID:25578876; IBA
- Sirt6 (Sirtuin 6): enables, IMP PMID:25578876

Complexes and other annotated entities (1):
- Mi2/NuRD nucleosome remodeling and deacetylase complex: enables, NAS PMID:27117189

Further genes annotated to more specific terms (1):
Sirt7

GO term: histone deacetylase activity
Removal of an acetyl group from a lysine residue in a histone.
Identifier: GO:0004407
Synonyms: histone deacetylase activity (NAD-independent)
Parent terms: is a protein lysine deacetylase activity; is a histone modifying activity
Child terms with annotated genes: histone deacetylase activity, NAD-dependent (5); histone H3K deacetylase activity (3); histone H4K deacetylase activity (4); histone deacetylase activity, hydrolytic mechanism (5)
